Organism: Drosophila melanogaster
Source: FlyEnrichr library GO Biological Process GeneRIF
Set type: genes linked to the term through PubMed papers that mention both

Genes (11):
- smo (smoothened)
- sbr (small bristles)
- fz (frizzled)
- 44016
- hh (hedgehog)
- atk (artichoke)
- pk (prickle)
- ci (cubitus interruptus)
- ktub (king tubby)
- aPKC (atypical protein kinase C)
- gish (gilgamesh)

Gene set: protein localization to cilium (GO:0061512)
